Organism: Rattus norvegicus
Source: miEAA, GO Annotations indirect mature

microRNAs (4):
- rno-miR-150-5p
- rno-miR-203a-3p
- rno-miR-29a-3p
- rno-miR-29b-3p

microRNA set: negative regulation of bone resorption (GO:0045779)
